# enteric nervous system

Organism: Danio rerio
Source: Alliance of Genome Resources curated wild-type expression
Aspect: zebrafish anatomy

Nervous system that  is involved primarily with the internal regulation of the gustatory processes. In most vertebrates the enteric neurons form two layers of ganglionic plexuses located along the entire length of the gastrointestinal tract.

Genes expressed here (21):
- sox10 (SRY-box transcription factor 10): (Hatching:Pec-fin, RNA in situ) PMID:15817223; (Hatching:Pec-fin, RNA in situ) PMID:28190554; 1 more
- calca (calcitonin related polypeptide alpha): (Larval:Days 7-13, immunohistochemistry) PMID:18393294
- nos1 (nitric oxide synthase 1 (neuronal)): (Larval:Protruding-mouth, RNA in situ) PMID:16396911; (Larval:Protruding-mouth, RNA in situ) PMID:18781646
- fgf13b (fibroblast growth factor 13b): (Larval:Protruding-mouth, RNA in situ) PMID:18565740
- l1camb (L1 cell adhesion molecule, paralog b): (Larval:Protruding-mouth, RNA in situ) PMID:18565740
- stmn2b (stathmin 2b): (Larval:Day 4, RNA in situ) PMID:19272335; (Larval:Day 4, RNA in situ) PMID:20621975; 2 more
- gfra1b (gdnf family receptor alpha 1b): (Larval:Protruding-mouth, RNA in situ) PMID:11237470; (Larval:Day 4, RNA in situ) PMID:11237470
- gfra2a (GDNF family receptor alpha 2a): (Larval:Day 4, RNA in situ) PMID:14660438
- dpysl3 (dihydropyrimidinase like 3): (Larval:Protruding-mouth, RNA in situ) PMID:18565740
- gfra1a (gdnf family receptor alpha 1a): (Larval:Protruding-mouth, RNA in situ) PMID:11237470; (Hatching:Long-pec, RNA in situ) PMID:14660438; 2 more
- nes (nestin): (Larval:Day 4, RNA in situ) PMID:17651502; (Larval:Protruding-mouth, RNA in situ) PMID:17651502
- ret (ret proto-oncogene receptor tyrosine kinase): (Hatching:Pec-fin, RNA in situ) PMID:15817223; (Hatching:Pec-fin, RNA in situ) PMID:18565740; 3 more
- calb2b (calbindin 2b): (Adult, immunohistochemistry) PMID:18173770
- elavl3 (ELAV like RNA binding protein 3): (Larval:Day 5, immunohistochemistry) PMID:18417109; (Larval:Protruding-mouth, immunohistochemistry) PMID:16162652
- stmn2a (stathmin 2a): (Larval:Protruding-mouth, RNA in situ) PMID:19272335; (Larval:Day 4, RNA in situ) PMID:20621975; 2 more
- l1cama (L1 cell adhesion molecule, paralog a): (Larval:Protruding-mouth, RNA in situ) PMID:18565740; (Hatching:Pec-fin, RNA in situ) PMID:18565740
- phox2bb (paired like homeobox 2Bb): (Larval:Protruding-mouth, RNA in situ) PMID:18436202; (Larval:Protruding-mouth, RNA in situ) PMID:22427906; 18 more
- dbh (dopamine beta-hydroxylase (dopamine beta-monooxygenase)): (Larval:Protruding-mouth, RNA in situ) PMID:18586978; (Larval:Days 7-13, RNA in situ) PMID:18586978; 1 more
- crestin (crestin): (Hatching:Pec-fin, RNA in situ) PMID:18781646; (Hatching:Pec-fin, RNA in situ) PMID:28190554; 1 more
- mapk10 (mitogen-activated protein kinase 10): (Larval:Protruding-mouth, RNA in situ) PMID:27902697
- hand2 (heart and neural crest derivatives expressed 2): (Hatching:Long-pec, RNA in situ) PMID:19439494

Further genes annotated to more specific terms (6):
- bmp5 (bone morphogenetic protein 5)
- ascl1a (achaete-scute family bHLH transcription factor 1a)
- phox2a (paired like homeobox 2A)
- vipb (vasoactive intestinal peptide b)
- insm1b (INSM transcriptional repressor 1b)
- atp5po (ATP synthase peripheral stalk subunit OSCP)

Identifier: ZFA:0001155
Parent terms: is a anatomical entity; is a autonomic nervous system; part of gut
Child terms with annotated genes: enteric neuron (16)
